Organism: Homo sapiens
Source: DGIdb

Targets (4):
- PDE4A (phosphodiesterase 4A): inhibitor; ChEMBL, TTD
- PDE4B (phosphodiesterase 4B): inhibitor; ChEMBL
- PDE4C (phosphodiesterase 4C): inhibitor; ChEMBL
- PDE4D (phosphodiesterase 4D): inhibitor; ChEMBL

Compound: LOTAMILAST
